Organism: Danio rerio
Source: FishEnrichr library GO Biological Process GeneRIF Predicted zscore
Set type: genes predicted for the term from their co-expression with genes already linked to it

Genes (84):
apc, appa, appb, arhgap1, arnt2, asic4a, atp6v0cb, atp6v1aa, atp6v1b2b, c1qtnf4, cacna1aa, cacna1ab, cacna1da, cacng2a, calb2b, camk1da, camk1db, camk2g1, ccdc136b, cdk5r1b, chd5, chn1, clstn1, cntn1b, cplx2a,
crhb, dclk2a, diras1a, dkk3a, dmxl2, elavl4, en2a, epha4a, ewsr1a, fabp7a, fez1, fus, gabrb2a, galr2b, gja1b, glra1, gphna, gsk3ba, kidins220b, kif1b, kif3a, kif5aa, lurap1, macf1a, map1b,
mapk8ip3, maptb, mlc1, mstna, mtbl, ndrg4, npy, nsfa, ntn1b, ntrk3a, olfm1a, pank2, pitx2, ppp3ca, pth2, pvalb7, rac3b, robo2, s100b, s1pr1, scn8aa, shox, slc17a7a, slc1a2b, slc4a4a,
slc6a5, slc6a9, snap25a, sptan1, stmn4, synj1, thrb, vamp2, zbtb4

Set: regulation of transmission of nerve impulse (GO:0051969)
